microRNA set: SLC22A3
Species: Homo sapiens
Database: miEAA, miRTarBase mature

microRNAs (24):
hsa-miR-4291 hsa-miR-124-3p hsa-miR-452-3p hsa-miR-4494 hsa-miR-515-5p hsa-miR-147a hsa-miR-23a-5p hsa-miR-4507 hsa-miR-130b-5p hsa-miR-519d-5p hsa-miR-4330 hsa-miR-3940-5p hsa-miR-4753-3p hsa-miR-519e-5p hsa-miR-1272 hsa-miR-5695 hsa-miR-9-5p hsa-miR-23b-5p hsa-miR-4639-3p hsa-miR-6839-3p hsa-miR-499b-5p hsa-miR-545-3p hsa-miR-1322 hsa-miR-148b-3p
